molybdopterin cofactor biosynthetic process
Homo sapiens, Harmonizome dataset GO Biological Process Annotations 2015

The chemical reactions and pathways resulting in the formation of the molybdopterin cofactor (Moco), essential for the catalytic activity of some enzymes, e.g. sulfite oxidase, xanthine dehydrogenase, and aldehyde oxidase. The cofactor consists of a mononuclear molybdenum (Mo-molybdopterin) or tungsten ion (W-molybdopterin) coordinated by one or two molybdopterin ligands. (Gene Ontology, GO_0032324)

Link: http://amigo.geneontology.org/amigo/term/GO:0032324
Set type: biological process

Genes (7):
- FLAD1 (flavin adenine dinucleotide synthetase 1)
- GPHN (gephyrin)
- MOCOS (molybdenum cofactor sulfurase)
- MOCS1 (molybdenum cofactor synthesis 1)
- MOCS2 (molybdenum cofactor synthesis 2)
- MOCS3 (molybdenum cofactor synthesis 3)
- NFS1 (NFS1 cysteine desulfurase)
